# positive regulation of interleukin-18 production

Organism: Rattus norvegicus
Source: Gene Ontology annotations
Aspect: biological process
Evidence codes: IEA electronic annotation; IMP mutant phenotype; ISO sequence orthology

Any process that activates or increases the frequency, rate, or extent of interleukin-18 production.

Genes annotated directly (4):
- Tlr9 (toll-like receptor 9): involved in, IEA; ISO
- Gbp5 (guanylate binding protein 5): involved in, IEA; ISO
- Tnf (tumor necrosis factor): involved in, IMP PMID:16269520
- Usp50 (ubiquitin specific peptidase 50): acts upstream of or within, ISO

Genes annotated directly: involved in, ISO (5):
- Gsdmd (gasdermin D)
- Nlrp9 (NLR family, pyrin domain containing 9)
- Tlr2 (toll-like receptor 2)
- Casp1 (caspase 1)
- Dhx9 (DExH-box helicase 9)

Identifier: GO:0032741
Synonyms: positive regulation of IL-18 production; up regulation of interleukin-18 production; up-regulation of interleukin-18 production; upregulation of interleukin-18 production
Parent terms: is a positive regulation of cytokine production; is a regulation of interleukin-18 production
Regulates: positively regulates interleukin-18 production
